Organism: Homo sapiens
Source: Harmonizome
Statements describing functions of genes distilled from biomedical publications

H2AX, NBN, PRKCD, TP53, XIAP (xrayinduced)
APEX1, CYP1A1, ERCC2, GSTM1, XRCC1 (xrcc1194)
BRCA1, OLA1 (ola1; Obg-like ATPase 1.  (NCBI Entrez Gene Database, 29789))
CCND1, CCND3, CDKN1A, PAX2, TFE3 (xp112)
DEFA1, DEFA3, SFRP2 (stools)
CDC42, ITSN1, ITSN2, NUMB, PIK3CA (intersectin)
CACNA1C, CACNA1S, CAV1 (cav11)
TWF1, VIM (twf1; twinfilin actin binding protein 1. This gene encodes twinfilin, an actin monomer-binding protein conserved from yeast to mammals. Studies of the mouse counterpart suggest that this protein may be an actin monomer-binding protein, and its localization to cortical G-actin-rich structures may be regulated by the small GTPase RAC1. [provided by RefSeq, Jul 2008] (NCBI Entrez Gene Database, 5756))
CBX8, DOT1L, MLLT1, MLLT3, SIRT1 (cbx8; chromobox homolog 8.  (NCBI Entrez Gene Database, 57332))
DLL1, LRRC4, NOTCH1, SEMA3G (u251mg)
CAMP, DEFB103B (xog1p)
ANGPT1, CPM, FN1, FOLH1, HHIP, PTGS2 (neovasculature)
DPPA2, DPPA4, PIWIL1 (dppa2; developmental pluripotency associated 2.  (NCBI Entrez Gene Database, 151871))
DNTTIP1, RAB20 (rab20; RAB20, member RAS oncogene family.  (NCBI Entrez Gene Database, 55647))
COL1A1, COL1A2, COL3A1, MMP12 (gly775ile776)
EGFR, FGFR1, PTPN6, STAT3 (dovitinib)
ERCC2, XRCC3 (xrcc3241)
EGFR, KRAS (chiba)
KCTD18, RLS4, SPATS2L (kctd18; potassium channel tetramerization domain containing 18.  (NCBI Entrez Gene Database, 130535))
GPM6B, TNFRSF21 (gpm6b; glycoprotein M6B. This gene encodes a membrane glycoprotein that belongs to the proteolipid protein family. Proteolipid protein family members are expressed in most brain regions and are thought to be involved in cellular housekeeping functions, such as membrane trafficking and cell-to-cell communication. [provided by RefSeq, Apr 2009] (NCBI Entrez Gene Database, 2824))
MAOA, MAOB (xp113p114)
KAT2A, SLC44A2 (slc44a2; solute carrier family 44 (choline transporter), member 2.  (NCBI Entrez Gene Database, 57153))
SYNC, SYNM (syncoilin)
AKT1, CS, MYH7, NOS2, PIK3CG (soleus; A broad flat muscle of the calf of the leg lying immediately below the gastrocnemius. (BRENDA Tissue and Enzyme Source Ontology, BTO_0001265))
HCST, HMBOX1, KLRK1 (hmbox1; homeobox containing 1.  (NCBI Entrez Gene Database, 79618))
ADH1B, CCL2, HAPLN1, HGF, KL (osteophyte; A small, abnormal bony outgrowth. (BRENDA Tissue and Enzyme Source Ontology, BTO_0005219))
KDM3B, KDM5A, LMO2 (kdm3b; lysine (K)-specific demethylase 3B.  (NCBI Entrez Gene Database, 51780))
APP, CSF1, KITLG, PSEN1 (spodoptera)
EBNA1BP2, RPF2 (ebna1bp2; EBNA1 binding protein 2.  (NCBI Entrez Gene Database, 10969))
CARD9, SNAPC4 (snapc4; small nuclear RNA activating complex, polypeptide 4, 190kDa.  (NCBI Entrez Gene Database, 6621))

Collection: GeneRIF Biological Term Annotations
